Organism: Homo sapiens
Source: Gene Ontology annotations
Aspect: biological process
Evidence codes: IEA electronic annotation; ISS sequence or structural similarity; NAS non-traceable author statement

Genes annotated directly (4):
- TNFAIP3 (TNF alpha induced protein 3): involved in, ISS; IEA
- MEF2C (myocyte enhancer factor 2C): involved in, ISS
- RC3H1 (ring finger and CCCH-type domains 1): involved in, ISS; IEA
- BCL6 (BCL6 transcription repressor): involved in, NAS PMID:7795255

Further genes annotated to more specific terms (1):
FOXJ1

GO term: regulation of germinal center formation
Any process that modulates the frequency, rate, or extent of germinal center formation.
Identifier: GO:0002634
Parent terms: is a regulation of adaptive immune response based on somatic recombination of immune receptors built from immunoglobulin superfamily domains; is a regulation of anatomical structure morphogenesis
Regulates: regulates germinal center formation
Child terms with annotated genes: negative regulation of germinal center formation (2)
